# regulation of growth

Organism: Arabidopsis thaliana
Source: Gene Ontology annotations
Aspect: biological process
Evidence codes: IEA electronic annotation; IMP mutant phenotype; TAS traceable author statement

Any process that modulates the frequency, rate or extent of the growth of all or part of an organism so that it occurs at its proper speed, either globally or in a specific part of the organism's development.

Genes annotated directly (9):
- ADAP (ARIA-interacting double AP2 domain protein): acts upstream of or within, IMP PMID:19390821
- AT1G74450 (BPS1-like protein (DUF793)): involved in, IMP PMID:26485022
- AT2G23070 (Protein kinase superfamily protein): involved in, IMP PMID:26883224
- AT2G47790 (Transducin/WD40 repeat-like superfamily protein): acts upstream of or within, IMP PMID:24467952
- AT3G57750 (Protein kinase superfamily protein): involved in, IMP PMID:28499073
- AT4G30410 (sequence-specific DNA binding transcription factor): involved in, IMP PMID:24505057
- CLV2 (Leucine-rich repeat (LRR) family protein): acts upstream of or within, IMP PMID:9729492
- NPH4 (Transcriptional factor B3 family protein / auxin-responsive factor AUX/IAA-like protein): acts upstream of or within, TAS PMID:10810148
- SIZ1 (DNA-binding protein with MIZ/SP-RING zinc finger, PHD-finger and SAP domain-containing protein): acts upstream of or within, IMP PMID:17905899

Genes annotated directly: involved in, IEA (13):
- AT1G17400 (uncharacterized protein)
- AT1G19115 (uncharacterized protein)
- AT1G72490 (uncharacterized protein)
- BLI (BLISTER)
- BNQ2 (BANQUO 2)
- BNQ3 (BANQUO 3)
- BS1 (activation-tagged BRI1(brassinosteroid-insensitive 1)-suppressor 1)
- KDR (basic helix-loop-helix (bHLH) DNA-binding superfamily protein)
- MYB120 (myb domain protein 120)
- MYB33 (myb domain protein 33)
- MYB65 (myb domain protein 65)
- PRE1 (basic helix-loop-helix (bHLH) DNA-binding family protein)
- PRE5 (basic helix-loop-helix (bHLH) DNA-binding family protein)

Further genes annotated to more specific terms (264):
ABCB1, ABCB13, ABCB19, ADS1, AGD5, AGK2, AGL104, AGL14, AGL30, AGL65, AGL66, AGL67, AGL94, AIL6, AMP1, ARGOS, ARL, ARP5, ARR11, AT1G11160, AT1G17145, AT1G21660, AT1G30755, AT1G33610, AT1G34110,
AT1G34320, AT1G47485, AT1G55460, AT1G60420, AT1G66810, AT1G67120, AT1G67360, AT1G71090, AT1G72290, AT1G78420, AT1G79620, AT2G17500, AT2G18010, AT2G21480, AT2G23950, AT2G25010, AT2G25790, AT2G28625, AT2G41225, AT2G41800, AT2G42080, AT2G47780, AT3G02242, AT3G05500, AT3G05640,
AT3G06200, AT3G11580, AT3G15380, AT3G16800, AT3G18360, AT3G23090, AT3G23160, AT3G23860, AT3G24240, AT3G45260, AT3G47180, AT3G49720, AT3G63020, AT4G03260, AT4G12770, AT4G12780, AT4G17810, AT4G20350, AT4G26540, AT4G31250, AT4G36520, AT4G39110, AT5G03220, AT5G03500, AT5G04550,
AT5G08390, AT5G08520, AT5G08660, AT5G19740, AT5G23430, AT5G24740, AT5G27930, AT5G42350, AT5G44585, AT5G45780, AT5G46520, AT5G47390, AT5G48940, AT5G51670, AT5G52140, AT5G52150, AT5G52155, AT5G56040, AT5G66815, ATG2, ATHB-15, ATM1, AUL1, BAM1, BAM2,
BAM3, BAT1, BB, BIN2, BIN4, BRC1, CALS5, CDPK2, CGR3, CHR11, CKL6, CLE18, CLE19, CLE4, CLE45, CLE8, CPK17, CPK24, CPK34, CRN, CRY1, CRY2, CYCB1;1, CYP71, CYP78A5,
DA1, DDF1, DDL, DEK1, DGL, DWA3, emb2444, ER, EXO70C1, EXO70C2, FAF1, FAF2, FAF3, FAF4, FER, FHA2, FMO GS-OX5, GAI, GOA, GRP5, GSK1, GSL10, GTL1, HB-3, HB16,
HPY2, IBR5, IKU1, JKD, JMJ14, LLG1, LLG2, LLG3, LNG1, LNG2, LUG, MAPKKK20, MAPKKK7, MCM2, MGP, MKK5, ML2, ML3, ML4, ML5, MOL1, MPK6, MSBP1, MYB101, MYB11,
MYB56, MYB97, NAC032, NIK1, NIK3, NRAMP2, NUC, OFP1, ORS1, OTLD1, PAS2, PCAP1, PFS2, PLA2-BETA, PME3, PRF3, PRK2A, PRK3, PRK4, PRK5, Prx37, PTL, RAB6A, RABA4D, RALF1,
RALF23, RALFL19, RALFL4, RALFL8, RAPTOR1, RAPTOR2, RBR1, RFC3, RGA1, RGF1, RGF2, RGF3, RGF5, RGF6, RGF7, RGF8, RGF9, ROPGEF1, ROPGEF12, ROPGEF14, ROPGEF9, RR1, RR10, RR12, RR18,
RR2, RRG, RUL1, SAB, SAL1, SAMBA, SAP, SARK, SAUR19, SAUR28, SEF, SHB1, SHD, SIK1, SKdZeta, sks13, SPI, SPL7, SUR1, TAP46, TCP12, TCTP, TED4, TFIIB, TOP1ALPHA,
TOR, TPST, TRM3, TRM4, TRM5, TTL, TWD1, ULT1, ULT2, VPS45, XIP1, ZAT7, ZPR3, ZPR4

Identifier: GO:0040008
Parent terms: is a regulation of biological process
Regulates: regulates growth
Child terms with annotated genes: regulation of cell growth (126); regulation of growth rate (3); negative regulation of growth (43); positive regulation of growth (43); regulation of developmental growth (206); regulation of secondary growth (2)
